# Hypothalamic hamartomas

Organism: Homo sapiens
Source: DisGeNET, all sources
Class: Congenital Abnormality

Score 0.3 or more (1):
- GLI3 (GLI family zinc finger 3)

Score 0.1 to 0.3 (10):
- SOX2 (SRY-box transcription factor 2)
- SIX6 (SIX homeobox 6)
- PDE6D (phosphodiesterase 6D)
- OFD1 (OFD1 centriole and centriolar satellite protein)
- KIAA0753 (KIAA0753)
- TCTN3 (tectonic family member 3)
- TMEM216 (transmembrane protein 216)
- CPLANE1 (ciliogenesis and planar polarity effector complex subunit 1)
- FAM149B1 (family with sequence similarity 149 member B1)
- KIF7 (kinesin family member 7)

Score below 0.1, mostly text-mined (18):
ADARB1 SLC25A4 SLC25A6 BDNF GJA1 LRP2 NUP98 PLCG1 POU3F4 PRKACA MAPK3 MAPK8 SMO TGFA MCF2L SMUG1 GJD2 SLC12A5

UMLS: C0342418
